Organism: Homo sapiens
Source: Harmonizome dataset TargetScan Predicted Conserved microRNA Targets
Set type: microRNA
Association: target gene-microRNA associations predicted using conserved miRNA seed sequences
Measurement: association by computational motif search

Genes (380):
USP43, DQX1, HES1, SCAF8, PTPRN2, SLC25A16, PI4K2B, ETF1, XPO1, UBE2D4, OPALIN, ZNF618, GPR39, IGF2BP3, CADM1, FST, VSIR, GPRASP2, ELAVL1, GNAQ, SLC35G1, TMEM17, ARMCX5-GPRASP2, FLT1, LRRC55,
SETD7, ITSN2, PRKAR2B, USP7, PIK3AP1, SNX17, KLHL2, DHX36, RUFY2, SELENOI, RBM15, SLITRK3, MMD2, MACIR, SEC24B, NAALADL1, PMEPA1, CMTR1, CCN4, SLAIN2, TMED2, TSKU, KCNK2, ARL4C, PBX2,
BAP1, USP15, TANC2, PGRMC2, PLEKHA8, CSF1, CNNM2, SLC6A9, LMOD1, ZCCHC4, ZNF501, MYO1C, TIAM1, SCNN1G, SLC6A6, TSC1, ZIC3, CC2D2B, SLC25A42, SPTBN1, METTL8, GLRB, PROSER2, IL33, PCDH17,
STX3, DLG3, CCNA2, CLIC5, CCND2, NYNRIN, TNKS2, PKNOX2, FAM135B, FIGNL2, KIAA1549, LDLRAP1, RAP2B, MAF, FRMPD4, PLEKHG2, CEP104, RFX2, SFMBT1, SMAD9, GPRASP1, RWDD2B, YWHAE, AAK1, AASDHPPT,
CBX2, INSYN2A, TRIM46, ADCY2, PDE7A, ABCG4, SUV39H1, MBD2, RAB11FIP5, ADAM19, SMAD7, DCAF10, CORO2B, SPATA2, PRTG, USB1, DICER1, RNF44, KSR2, TMEM178B, FEM1C, STIM2, SLC35A2, ACSL4, HNRNPA2B1,
BMPR2, DHRS4L2, PPP1R1B, SH3BP5, ERBB3, WASF2, LIN28A, TARBP1, PXN, NAPEPLD, SIK1, SLC33A1, EGR3, BCAT2, NRAS, WDR59, CNOT1, ARHGAP17, RPS6KA6, FNTA, MPP1, CEP85L, DGCR2, FBXO21, EVI2A,
FAM13A, MED14, SCN9A, ZBTB43, GOSR1, SLC16A6, ZNF697, TAOK1, AMER2, AP1S3, CD164, CNNM1, DCDC1, CCNI2, SH3GLB1, RAB40B, ATP6V0A2, TCF12, RFTN1, USP5, COG3, SPTY2D1, MAPRE1, GRB2, PCBP2,
RCAN3, RYR3, NAA16, KMT5B, RAB7A, ANKRD13B, CSRNP3, IFT70A, SLC12A2, SS18L1, CAMKK2, INO80, CASP3, RSU1, ATG4A, ELOC, ZNF576, HMG20A, NPEPPS, EFNA5, YAF2, EML6, SYNE2, C1orf52, RICTOR,
SCN2A, FAM8A1, TTBK1, WNT5A, C9, AFF4, CSNK1A1, SMCR8, MAP3K20, SCN1A, TTC28, NPAS3, SCN3A, KIAA1210, EPS8, RCAN1, VCL, TRPS1, ZDHHC5, TRIM39, ARFGEF3, CREBRF, CNEP1R1, RAC1, MED1,
BACE1, CAMK2D, MYO1D, ZIC5, CCDC92, THTPA, ZDHHC2, CDC42EP4, RAD23B, PLPPR5, TMED10, ABCD2, ZNRF2, HSPG2, MYB, ADGRL1, CCNT2, PPP3CA, KCNJ14, PFKM, PGBD5, PHF21A, TENM1, ESYT1, PIK3R1,
UBE2L3, CCDC120, SPTSSB, DOCK4, BSN, UBE2K, PRR11, ST3GAL2, LIMCH1, ERBB4, PTPRE, PRRG3, ETV6, DDX3X, ATXN3, PDE1B, WNT7B, BACE2, RAPGEF5, REPS2, RALGPS1, NAMPT, RAB2A, CDH6, NUP50,
PHAF1, SOX4, SNTB2, ZNF831, MOSPD2, BBS9, RHOQ, SATB1, KPNA3, VAPA, FAM222B, STIM1, ARF3, OLA1, PFN2, SMIM15, RAB3B, CDC37, ZBTB7B, CDK16, TTC14, RCC2, GPR137C, SHISA7, ZNF71,
KCNK10, CACNB2, SGSM1, GTPBP1, JADE2, TMEM260, HSPA13, ANTXR2, MRTFB, VAT1L, EDNRB, REEP1, FBXL20, RIPOR2, EDARADD, SMIM13, GPR155, HS2ST1, PDE7B, CELF1, BNC2, DUSP19, TAB3, APOOL, POLR3G,
TRPM7, PAX6, DCLRE1B, TENM4, ATRNL1, PHF21B, SNX30, NR4A3, PRKAA2, USP47, TMEM86A, FYTTD1, TNFAIP8L2-SCNM1, SCNM1, MCTP2, ATG7, CLCN5, KLF3, KLHDC10, BEND4, MCUR1, TPD52, RIMS3, IGF1R, LSAMP,
DCX, FUT9, PITPNM2, E2F3, CPM, VAMP4, MKLN1, GABRA4, ZNF24, RTL6, PTPN14, SOX12, USP46, LPP, MTSS2, MAPK1IP1L, PURB, KDM7A, TNRC6B, SRRM4, IGF1, KLHL3, ITPKB, XPO4, SSR1,
ZNF512B, NFAT5, PLXNA2, TNS1, ANKRD52

Gene set: hsa-miR-4642
Link: http://www.targetscan.org/cgi-bin/targetscan/vert_70/targetscan.cgi?mirg=hsa-miR-4642
